microRNA set: mir-9828
Species: Sus scrofa
Database: miEAA, miRBase Family precursor

microRNAs (3):
ssc-mir-9828-1, ssc-mir-9828-2, ssc-mir-9828-3
